biological process involved in interaction with host
Mus musculus, Gene Ontology annotations

An interaction between two organisms living together in more or less intimate association. The term host is used for the larger (macro) of the two members of a symbiosis; the various forms of symbiosis include parasitism, commensalism and mutualism.

Identifier: GO:0051701
Synonyms: interaction with host
Parent terms: is a biological process involved in symbiotic interaction
Child terms with annotated genes: symbiont-mediated killing of host cell (2); symbiont intracellular protein transport in host (1); exit from host cell (23); symbiont-mediated perturbation of host process (4); adhesion of symbiont to host (16); symbiont entry into host (90); response to host (1)
Aspect: biological process
Evidence codes: IEA electronic annotation; IMP mutant phenotype

Genes annotated directly (4):
- Pglyrp1 (peptidoglycan recognition protein 1): acts upstream of or within, IMP PMID:20709292 | involved in, IEA
- Pglyrp2 (peptidoglycan recognition protein 2): acts upstream of or within, IMP PMID:20709292 | involved in, IEA
- Pglyrp3 (peptidoglycan recognition protein 3): acts upstream of or within, IMP PMID:20709292 | involved in, IEA
- Pglyrp4 (peptidoglycan recognition protein 4): acts upstream of or within, IMP PMID:20709292 | involved in, IEA

Further genes annotated to more specific terms (132):
Ace2, Agtr1a, Agtr1b, Arl8b, AU040320, Avp, Avpr1b, Axl, Bad, BC051665, Bcl2l11, Bsg, Cav1, Cav2, Cd209a, Cd209b, Cd209c, Cd209d, Cd209e, Cd300ld, Cd300lf, Cd4, Cd55, Cd55b, Cd81,
Chmp1a, Chmp1b, Chmp2a, Chmp2b, Chmp3, Chmp4c, Chmp5, Chmp6, Chmp7, Cldn1, Cldn6, Cldn9, Clec4g, Clec5a, Cr2, Cts3, Cts8, Ctsb, Ctsj, Ctsm, Cul5, Dag1, Ddb1, Dpp4, Dynlt1b,
Eps15, Frk, Furin, Gas6, Gbp2, Gbp2b, Gbp3, Gbp5, Gbp6, Gbp7, Gbp9, Gpr15, Grk2, Havcr1, Hsp90ab1, Hyal2, Icam1, Ift80, Ilf3, Insr, Itgav, Itgb3, Jpt2, Kpna6, Lrp1,
Lrp4, Lrrc15, Myh10, Myh9, Naip5, Nectin1, Nectin2, Nectin3, Nectin4, Npc1, Nrp1, Pcx, Phb1, Pikfyve, Plscr1, Plscr1l1, Plscr2, Pvr, Rab7, Rnasek, Scarb1, Siglec1, Siva1, Slamf1, Slc20a2,
Slc3a2, Slc7a1, Smpd1, Spint1, Timd2, Timd5, Timd6, Tmprss11a, Tmprss11d, Tmprss11e, Tmprss2, Tpcn1, Tpcn2, Trim25, Trim31, Trim62, Tsg101, Tyro3, Uvrag, Vamp8, Vapa, Vapb, Vldlr, Vps16, Vps18,
Vps37b, Vps4a, Vps4b, Xpr1, Zdhhc20, Zdhhc9, Zfp639
